periphery
Homo sapiens, Harmonizome dataset GeneRIF Biological Term Annotations

Set type: biological term
Association: gene-biological term associations from literature-supported statements describing functions of genes
Measurement: association by literature curation

Genes (127):
CD27 NINL ITGA3 KIF1A FOXO1 AQP1 IL2 RAE1 IL15 ELAVL1 NONO ARL8B GOLGA4 KLRK1 RASA1 CDC42 NCAM1 ENG VAMP7 ICOS TNF ITGA2 NUCLEOLIN UBTF RABGAP1
PRKCH MSN SRC CYP3A4 EGFR APOA1 ARL8A INPPL1 FHL2 ADRB2 PRDM16 LCP2 HDAC1 PINX1 HNRNPA2B1 RAB11A VTN PIAS1 MST1 CLIP1 RHOA TRB CCR8 FLNA RUNX2
COL4A3 ITGA7 MKI67 FHL3 PDPN CSNK1E ZAP70 TBC1D10B TCERG1 MLC1 TCAP LMNA SLC4A7 CTCF ABI1 BCAR1 VEGFC MLPH GUCY2D MSX1 PECAM1 BMP2 SLC6A2 TTN S1PR1
APP ABL1 SH3PXD2A MACF1 NOS2 SNW1 SLC6A4 MMP14 TNFSF13 CD274 LRRK2 HRAS CTTN DMPK FMR1 PADI2 ITGB1 NIN NREP PIK3R1 DLG1 C3 HPS5 SFPQ APOE
VHL GATA2 CADM1 SLC2A1 ACAP1 ARL5B PRKD1 KIF5B PTGS2 S100A4 IL33 FBL NOTCH1 TPM1 MECOM EZR MPP3 ADAM12 RPGRIP1 S100A11 OXTR HSD11B2 CFLAR TBC1D10A WASF2
ARHGAP26 CD24
